Organism: Homo sapiens
Source: Enrichr library Rummagene transcription factors
Set type: gene sets mined from supplementary tables of open-access papers
Resource: https://rummagene.com/

Genes (636):
NPAT, ELF4, TNFRSF1B, TRIM28, UXT, KLRK1, SP1, MAX, ISYNA1, MAP3K14, STAT3, SCAF11, BCL2, PPP2R1B, ASH2L, COL5A2, YWHAG, BBC3, PTK2, BIK, STK36, CXCR6, EZH2, YWHAE, THBS1,
JUP, HMGA2, ARID1A, CXCR5, PAWR, RPA2, GADD45A, ARID1B, AXIN2, DTL, NUSAP1, MCAM, NPM1, UNC5D, CASP7, CTSL, COL12A1, COL7A1, EDNRA, DNMT3A, ITGB3, ATOH1, ITGB4, CDK6, PIK3R2,
LHX2, TGFBR1, BMI1, COL24A1, NRP1, ARID4A, IGFBP7, LIMA1, SHC2, CASP3, AHR, SIRT1, MAPK3, SHH, ZEB1, HBEGF, ERBB2, PLCG2, WNT11, BUB1, VEGFB, GNA13, WNT2B, DVL1, CHEK2,
DUSP2, CCND1, COL16A1, RAET1G, CCNB1, POLR2A, IGFBP1, ITGB1, COL4A4, IRS2, BIRC5, PURA, RAET1E, CDK2, COL14A1, ITGA11, TNFSF9, NANOG, VTN, GNA12, DVL3, VIM, PTPN1, EDN1, MCM7,
AR, PDGFRB, HIF1A, RBL2, TNFRSF10B, IHH, SKP2, PIK3R5, TGFBR2, PPP1CB, TP53BP2, RAD18, KIF2C, HDAC3, CDKN2A, WNT7A, CDKN1C, CBX3, TP73, DDX12P, CCND3, PIM1, ATF3, PPP1R13B, PIAS2,
NCAPD2, NR2F2, DAXX, JAK2, BAK1, EGLN1, ULBP2, SFN, CDT1, SERPINE1, PPP2R2A, MTA3, LGALS1, COL8A1, BIRC3, CSNK1A1, COL15A1, COL2A1, GAB4, SIN3B, JUND, KRAS, DBF4, TNFSF11, COL4A5,
TP63, HEY1, ACTN4, FBXO5, SMAD3, TEAD3, UHRF1, BRD7, ARHGEF11, RBBP4, DDX5, SMARCD1, CXCL16, ILK, BCL2A1, CCNB2, MYCN, CD2AP, GMNN, CDKN2B, PTGS2, IL1A, E2F5, FGF9, RAD51,
CAV1, BNIP3, COL8A2, RBBP8, COL6A3, CENPA, STMN1, BIRC8, BIRC2, BTRC, LATS2, CASP6, GLI3, PTEN, ZNF451, SLC39A6, PARP9, COL6A5, COL6A1, PIK3R1, DAPK2, RELA, COL22A1, CHUK, XRCC6,
PLAU, COL17A1, PRKACB, CTSV, NR3C1, EI24, FAS, KPNB1, HNRNPD, TNFRSF10C, RARA, PEBP4, VHL, GRB2, WWOX, ULBP1, CASP9, ITCH, MYBL2, HIC1, PPP1CA, KMT2A, FGF2, E2F6, COL23A1,
HSPA5, RNF2, IGF2, IGF1, TERT, PBRM1, YBX1, PTPA, NANOGP1, YWHAZ, CDC42, TRAF2, PDK4, LIN52, COL28A1, TRADD, TK1, MCM6, BCL2L1, BTG3, COL27A1, CD44, COL11A2, COL9A2, KLRC4-KLRK1,
PITX2, GADD45B, LIN37, NR4A1, SNX19, NELL2, SNRPE, MELK, BCL2L11, BRCA1, MMP1, EGR1, TP53INP1, RPL32, JMY, MAP3K5, FOXM1, TWIST2, MCL1, PELP1, CDK1, GNA11, SMO, COMMD3-BMI1, FN1,
NOTCH1, IL1B, ATR, GPBAR1, PIK3CB, SUV39H1, MYBL1, APAF1, RAF1, EGFR, FOXO3, KAT2A, CDC6, FADD, MMP2, FASLG, ACOT13, PIK3CG, SMARCA1, PIK3C3, CDK4, SRSF2, CCNG1, WNT7B, IGF2R,
FOXC2, GJB2, LOXL3, ULBP3, CIP2A, ITGB8, PPP2R2B, FOXA1, PA2G4, UNG, IGFBP3, FHIT, FLT1, THRB, NFYC, DDX11, SETD1A, MAPK7, JAG1, WNT2, EIF2AK2, LIN54, NFYB, ITGA9, PIK3R3,
DHFR, YWHAQ, CDC25A, HLTF, ABCB1, BOK, PLK1, RB1, COL9A3, PPP2R2C, TRRAP, DLL1, PPP2R1A, IGFBP4, LEF1, CTNNBIP1, E2F8, FSHR, KPNA2, BRMS1, PTCH1, NOS3, COL11A1, SIVA1, MMP9,
CYC1, ATM, HMGA1, IGFBP2, TGFB1, PITX1, HSP90AA4P, COL4A6, IKBKB, JAK1, FZR1, UHRF2, IGF1R, MICB, GLI2, ZEB2, L1CAM, LIN9, CYCS, NFYA, SHC4, STAT1, DDX11L8, PTTG1, RAD9A,
QKI, CCNA2, NFKB1, WNT3, CDC25C, YWHAH, PRMT2, AURKB, PAK1, IRS4, SRF, DVL1P1, E2F7, JAK3, TOPBP1, SRC, NCOA6, SMARCD3, COL4A1, KAT2B, APC, SERPINB2, COL3A1, WNT3A, IPCEF1,
RPRM, PPP2R2D, TFDP3, TNFRSF10A, YBX3, PIK3CD, ABL1, DNMT1, AKT2, PMAIP1, DHFR2, TNF, CDC20B, E2F2, PLEC, CER1, MNT, AKT1, HDAC1, GSK3B, COL6A6, CDKN1A, COL19A1, CDKN1B, IRF9,
NFKBIA, YWHAB, CDCA7, POLA1, CUL1, BAD, COL10A1, EGLN3, TNFRSF1A, TGFA, PTTG2, XIAP, MXD3, CBX5, ELF5, DDB2, FGFBP1, WNT1, ACTG1, TFDP1, MAPK1, SELE, PARP1, FGFR1, COL5A3,
JUN, SMAD4, MAP2K2, PPARG, USF2, KCNH1, ARID3A, FOXO1, FOS, TCF4, PDGFB, TNFRSF10D, DHH, MDM4, TWIST1, PIK3C2A, SUZ12, ATAD2, AURKA, HSP90AA1, PCNA, E2F4, PIK3CA, GAB2, KLF10,
PFKFB2, SETDB1, FLT4, CASP8, MICA, MET, PERP, RBPJ, TSC2, ESR1, SLC9A1, MAP2K1, SMAD2, COL26A1, PHB1, PFKFB1, CDCA4, SMARCA2, USP37, RRM2B, TUBG1, COL18A1, BMP4, CDC20, HDAC2,
WNT10B, CDC25B, CXCL9, EXOSC8, BID, PLCG1, IL1R1, COL25A1, CDKN2C, IGFBP6, POLE2, SMARCB1, COL1A1, E2F1, KLF6, DOK1, CTNNB1, CDH1, MAPKAPK2, SIN3A, PTTG3P, SIAH1, SSR4, WNT4, NRAS,
CSN2, SMARCD2, COL1A2, EP300, IRF3, KDR, ITGA1, PLCB3, STAT5A, VEGFA, SHC3, SERPINB5, MGA, WNT5A, RBL1, CCNA1, NCOA3, COL4A3, ANGPT1, CES1, HMMR, IGFBP5, NANOGP8, CXCL12, HELLS,
FZD1, GNAI1, TRAF1, SUFU, VEGFC, HRK, TIGAR, ANGPT2, CXCR4, ECE1, ADCY2, PDGFRA, LOXL2, E2F3, RAD51AP1, SNAI1, MCM8, MDM2, TNFRSF21, UBB, IRS1, RPL8, RBM38, PRKACA, GLI1,
SMARCA4, CREBBP, CCNE1, EED, DDIT3, MAPK8, PPP2CB, PNRC2, CXCR1, SP3, SKP1, MCM10, TNFSF10, MAPK14, COL6A2, MYB, PPP2CA, MAT2A, PIK3C2B, NBN, TOP2A, ERCC3, DDB1, ERCC1, SNAI2,
CREB1, DVL2, RBM25, BRAF, CEBPA, CES1P1, CXCR2, DYRK1A, ANK1, COL13A1, HRAS, SOS1, ARNT, COX4I1, PPP1CC, KDM1A, TP53, CXCR3, RAET1L, FGFR2, BCL2L2, PRKAA2, COL5A1, COL20A1, BAX,
ITGA5, SNIP1, ATP5PF, COL4A2, COL9A1, SHC1, CCNE2, CHEK1, MCM3, API5, ACKR3

Gene list: PMC5543083-41467 2017 268 MOESM5 ESM.xlsx-Interactions In E2F1 map-Unnamed 2 E2F1
Study: PMC5543083
